# PD229577

Organism: Homo sapiens
Source: Probes & Drugs

Targets (4):
- ALDH1A1 (aldehyde dehydrogenase 1 family member A1): biochemical pActivity 4.7
- HPGD (15-hydroxyprostaglandin dehydrogenase): biochemical pActivity 5.35
- IMPA1 (inositol monophosphatase 1): biochemical pActivity 5.98
- NPSR1 (neuropeptide S receptor 1): biochemical pActivity 5.3
